Organism: Aspergillus nidulans FGSC A4
Source: Gene Ontology annotations
Aspect: molecular function
Evidence codes: IBA biological aspect of ancestor; IEA electronic annotation

Genes annotated directly (2):
- ncr1 (sphingolipid transporter): enables, IBA; IEA
- npc2: enables, IBA; IEA

Genes annotated directly: enables, IBA (5):
- ANIA_02215 (GRAM and VASt domain-containing protein)
- ANIA_03424 (oxysterol-binding protein related protein OSH3)
- ANIA_03452 (putative oxysterol binding protein (Orp8))
- ANIA_03807 (OSBP family protein)
- ANIA_09063 (uncharacterized protein)

Further genes annotated to more specific terms (1):
- ANIA_02877 (OSBP family protein)

GO term: sterol binding
Binding to a sterol, a steroid containing a hydroxy group in the 3 position, closely related to cholestan-3-ol.
Identifier: GO:0032934
Parent terms: is a steroid binding
Child terms with annotated genes: oxysterol binding (1)
